GLOBAL DEVELOPMENTAL DELAY WITH SPEECH AND BEHAVIORAL ABNORMALITIES
Homo sapiens, Rat Genome Database disease ontology annotations

This is a disease characterized by developmental delay apparent from infancy or early childhood. Affected individuals have mildly delayed fine and motor skills with walking by 3 years of age, mildly impaired intellectual development, speech and language delay, and variable behavioral abnormalities, mostly autism and ADHD.

Identifier: DOID:9004585
Synonyms: GDSBA
Parent terms: is a Developmental Disabilities; is a speech disorder
Evidence codes: IAGP association of genotype and phenotype; ISO sequence orthology

Genes annotated directly (2):
- ADAMTSL2 (ADAMTS like 2): ISO from OMIA PMID:20862248
- TNRC6B (trinucleotide repeat containing adaptor 6B): IAGP from ClinVar; IAGP from OMIM; IAGP from ClinVar PMID:25284784; 3 more
